Gene set: Familial Atypical Mole Melanoma Syndrome
Species: Homo sapiens
Database: Enrichr library DisGeNET
Set type: genes associated with a disease
Resource: https://www.disgenet.org

Genes (25):
CDKN2A, ACD, HRAS, HPRT1, IFN1@, CHRM1, CDKN2D, IFNA2, BRCA2, CDK4, CDKN2B, IFNA17, XPA, TERT, XRS, MGMT, PTEN, IFNA13, MC1R, MITF, TERF2IP, BAP1, POT1, IFNA1, CMM
